Organism: Xenopus laevis
Source: Gene Ontology annotations
Aspect: molecular function
Evidence codes: IEA electronic annotation

Genes annotated directly (1):
- aoah.L: enables, IEA

GO term: acyloxyacyl hydrolase activity
Catalysis of the reaction: 3-(acyloxy)acyl group of bacterial toxin = 3-hydroxyacyl group of bacterial toxin + a fatty acid.
Identifier: GO:0050528
Parent terms: is a carboxylic ester hydrolase activity
